Organism: Xenopus laevis
Source: Gene Ontology annotations
Aspect: molecular function
Evidence codes: IEA electronic annotation; ISS sequence or structural similarity

Genes annotated directly (1):
- parp1.L (poly(ADP-ribose) polymerase 1 L homeolog): enables, ISS; IEA

GO term: NAD+-protein-glutamate ADP-ribosyltransferase activity
Catalysis of the reaction: L-glutamyl-[protein] + NAD+ = 5-O-(ADP-D-ribosyl)-L-glutamyl-[protein] + nicotinamide.
Identifier: GO:0140807
Parent terms: is a NAD+-protein mono-ADP-ribosyltransferase activity
